Organism: Homo sapiens
Source: Probes & Drugs

Targets (10):
- ADRA1A (adrenoceptor alpha 1A): cellular pActivity 4.85
- ALOX15 (arachidonate 15-lipoxygenase): biochemical pActivity 4.4
- CHRM1 (cholinergic receptor muscarinic 1): cellular pActivity 5.0
- CYP3A4 (cytochrome P450 family 3 subfamily A member 4): biochemical pActivity 4.4
- FBXO3 (F-box protein 3): biochemical pActivity 4.8
- FTL (ferritin light chain): biochemical pActivity 4.75
- HTR2B (5-hydroxytryptamine receptor 2B): cellular pActivity 5.83
- MAOA (monoamine oxidase A): cellular pActivity 5.74
- SLC18A2 (solute carrier family 18 member A2): biochemical pActivity 6.1
- TBXA2R (thromboxane A2 receptor): cellular pActivity 4.55

Compound: CHLOROXYLENOL
